Organism: Homo sapiens
Source: Enrichr library CCLE Proteomics 2020
Set type: proteins with high abundance in a cell line or tissue by mass spectrometry
Resource: https://portals.broadinstitute.org/ccle

Genes (498):
ASL, ZNF12, PTCD2, PCTP, MLXIPL, DENND2A, NEIL2, SUCLG1, ARHGAP26, ORC5, RALGAPB, ZNF564, CYB5R2, POLR1A, PREX2, SMARCD2, UGT1A10, FABP1, DOCK6, MUC5B, APOL6, SPIDR, RIDA, GFOD1, CAPN7,
ADIRF, NELFB, NOL10, MRPS9, XK, SLC35A3, PLA2G4A, MAP3K21, C2orf72, CLRN3, AOC1, BTD, NDUFC2, NOA1, MTIF2, ATP8B1, LRRIQ1, OTC, ARHGAP18, CDX2, NDUFB9, PLCE1, SLC35B3, USH1C, MRPS17,
HEPHL1, LRRC75A, AGR3, DDAH2, CENPV, CAB39L, SELENOO, ZNF689, CARNMT1, RALGAPA2, ULBP3, IFT38, ADD3, NGEF, MARS2, C4orf33, ZBTB32, FABP2, PTRH1, ARHGEF39, HDDC3, RARRES2, DNAAF5, C1orf210, AGAP1,
SLC46A3, SLC25A15, PLG, SLC25A10, ERCC5, TTC38, ARMC10, PGAP1, CDS1, MLEC, SLC12A8, RPP40, ANKRD18B, KDM7A, SLC43A1, CDC23, PTPA, DGKA, TPRN, VPS50, URB1, DPP7, VPS54, TMEM120A, PUDP,
PUS7, COL26A1, BTBD2, HSDL2, GRB14, FARSA, OSBP, ADCK1, PPP4R3B, LFNG, TKFC, STK17B, GAL3ST2, REM1, PPFIBP2, PTCD3, KBTBD6, D2HGDH, HPCAL4, KIF16B, AMDHD1, CTDSP1, CMTM4, ERN2, PRR15,
EPHA1, MGAT3, TMEM38B, CDCA7, ADGRE5, NELFCD, CDK18, DARS2, DEF6, CARMIL1, RCAN3, HOXA10, SSBP2, SIRT7, PAXX, SCG5, CLDN2, MYO1B, ZNF627, SETD9, UTP6, IFT88, KCNQ1, CCNC, TSPAN8,
DENND2D, DIS3, SEMA4G, FMC1, USP43, HEPH, SLC75A1, SRPK1, CDK8, EML4, MLKL, CEMIP, VILL, SBF2, TCF7, GALNT6, BSPRY, CLVS2, RPUSD3, MYO1A, PELI1, MTTP, RARRES1, ANKS4B, CAPN8,
KICS2, TNK1, ENGASE, DDX31, UBL3, WDR59, STAT6, AFF1, ALOX5, MAST3, NEK3, ARRDC1, WEE1, NDFIP2, AGTPBP1, ARHGEF12, PUS1, EHHADH, SP8, CYP2S1, HEBP2, DCLK3, ASB9, OLFM2, KCNB2,
DPEP1, NBAS, ZNF260, TRIM38, UGT1A9, ATP5MF-PTCD1, CHPT1, OSGEPL1, POP4, FERMT1, MROH1, IFRD1, ENG, CDC42EP5, SUCLG2, SURF1, NDUFB8, DNM3, BCS1L, ARPC2, ZNF595, HDHD3, HIBADH, TTF2, RB1,
COMP, ATPAF2, LGALS4, ATP10A, NEDD9, HOXB6, BIN1, FAM120A, SDHC, ATP8A1, CRYL1, UCHL3, CLDN4, KLHDC4, PLEKHG1, STK11IP, TBC1D23, DENND1A, OLFM4, LMO4, TMC4, GUCY2C, ACSS1, PDS5B, LY75,
CAB39, ABCB1, CCND2, TENM1, NDUFA11, SALL4, SLC9A8, RARS2, CARS2, EIF4E2, DDX28, FUT4, TMEM94, MLXIP, CASP8, hCG 1988162, TESC, RPP38, FITM2, MYO1D, UGT2B17, MRPS14, EMX1, ORC4, TNIK,
UQCRQ, BCKDHA, POTEI, ITGA9, PLCB3, R3HDM4, MYO15B, OSBPL5, MUC2, ABCB8, OSBPL2, PRAG1, TSPAN7, PGAP3, BIRC6, POLRMT, WDR46, CDX1, PPP2R5A, ATG9B, TSPAN10, RNF216, IQCB1, LENG9, CDH19,
LNX1, TRIM14, TMPRSS2, ACY1, GTPBP10, MEP1A, FMNL2, NUDT18, MLX, PLA2G4F, SLC35D1, ANAPC2, RASSF1, ETV3, RPS19BP1, ERF, MTERF1, OSBPL7, KIF1C, TUT7, FASTKD2, HEATR5B, GALNT12, URGCP, MOGS,
AKAP1, MYO7B, ANAPC1, ACOX2, E2F5, DPM3, PLCD1, SNX30, ETHE1, RAB10, FARSB, VWA8, NAA80, PCDHB7, TBC1D4, SLC9D1, DNPEP, AVL9, INTS1, IGKC, NDUFB6, ZNF526, NET1, TEAD2, MRPS24,
ZNF821, DAD1, NAA16, TSEN54, GRTP1, GPA33, C8orf76, MED27, ABR, POLR1B, MRPS5, NCBP1, NAA20, DPM1, SPON2, SNX33, NAT10, CD9, SERPINB6, NDUFA13, ARHGEF1, ZBTB39, SGK2, SH3D19, FOXP2,
NDUFAF7, GIMAP2, UQCC3, SPAG17, POC1B-GALNT4, COG3, STAP2, VKORC1L1, ARSD, NFIA, FARP2, DDC, CALML4, USP4, NGLY1, ANKS6, CA3, AXIN1, PNKD, ADGRV1, LRPPRC, EPB41L2, TRIP12, IFT80, FCGBP,
NDUFB7, TBC1D16, MRPS33, SPX, DOP1A, CD44, WARS2, SLC22A9, NSUN7, ARHGEF37, NOSTRIN, PCID2, SAMD12, CAPN15, XPO4, ZBTB24, ZNF100, FBP1, ANXA13, FUT3, NDUFC1, SLC5A1, LRATD1, CYC1, SEL1L3,
ZNF771, ACE, USP39, PHACTR3, NAT1, ALG3, VSNL1, SMOC2, PLS1, MRPL21, FAM120B, POF1B, EPS8L3, TRMT13, RBP2, VRK2, NEB, MEPCE, INTS8, MYCL, CASP10, ACTR1B, DACH1, MYO5B, ZRSR2,
CA1, LARP7, CAPN5, GJB2, DISP2, PKP2, HAAO, GYG2, MAOA, PTDSS2, CSNK1D, FAM3B, DSG2, CASP6, HSD11B2, PATL1, GDA, ORC2, ATG4D, SHH, DDX18, CERS6, MBNL3, KNG1, LBR,
USP40, MGAM, DOLPP1, CDK5RAP3, MAD2L1BP, RXRA, PRDM16, CORO2A, EFCAB14, IFT70A, SOWAHC, GCA, ABCB4, ZNF189, ENTR1, URB2, DCAF13, ALG11, RNPEPL1, BCKDHB, TJP3, ZNF587, BARD1

Gene set: SW948 LARGE INTESTINE TenPx20
